Organism: Homo sapiens
Source: Enrichr library DepMap CRISPR GeneDependency CellLines 2023
Set type: genes whose CRISPR knockout reduces the fitness of a cancer cell line
Resource: https://depmap.org/

Genes (393):
HEMK2, ACD, KHSRP, IMPDH2, CSK, FOXO3, ZMIZ1, WARS2, ZFP36L1, PDCL3, TNNT2, ERCC6L, MTRF1L, PRCC, RICTOR, GLMN, VCL, MIB1, PXN, PRPS1, NDUFA13, WDR62, KRTAP19-3, INHBE, AQP7,
CENPP, RHBDF1, ZNF143, PKN2, SINHCAF, KRTAP10-9, SDHAF2, MGAT1, MIMS1, SEPHS1, NAF1, CYC1, INTS15, KMT2A, UBE2Q1, ITGAV, KAT7, STK11, NDE1, OR5L2, KLF16, EMC4, ZFAND5, PRDM10, SAP130,
TSR3, NGLY1, TSPYL5, MRPL28, PIGS, YEATS2, PGM3, POT1, BRAP, KIAA1143, HEATR5B, PRKCI, WWTR1, PRAMEF18, MKRN1, NDUFA5, HAPSTR1, H2BC3, CENPU, CEP131, THAP5, LIN37, C1D, MED23, GMNN,
ILK, CTBP2, COASY, TOR2A, TMEM11, ZNF236, LEMD2, MPRIP, DIDO1, GFM1, MBTD1, MRPS7, COP1, FOSL1, VPS16, H3-5, PIK3CA, TCERG1, FAM50A, ARID4B, USP18, ATP5MC2, RNF40, IGF2BP2, PTK2,
PNKP, COX11, UBB, TEDC1, ATP5MC1, ENSA, MEN1, SDHB, SHOC2, ICMT, DOCK6, MDM4, STT3A, EAF1, NDUFA2, POM121, RTTN, ADAT3, EMC1, BRCA1, UQCRQ, VEZF1, MED24, CPAMD8, PPM1D,
RAB7A, HES6, RGP1, FUBP1, AP1M1, SLC3A2, UBE2H, MRPL51, RIC8A, H2AC7, DRAP1, C3orf38, PIN4, MRPS18B, WDR73, ARHGAP11A, TEAD1, OR6B3, WASF2, NDUFS1, POLR1G, PFAS, ERBB3, UBAP2L, SCYL1,
AIP, LGALS9B, RCC1L, TNS3, INS, TBL1XR1, DCAKD, CDH2, ZBTB18, VPS45, OR6C6, SVBP, ELMO2, TRMT10C, ESRRA, PAPOLA, CEND1, NR2C2AP, YJEFN3, RRAD, HEATR3, GLTP, TEPSIN, PDK2, COXFA4,
QRICH1, CUL2, PTDSS1, GGNBP2, BRAT1, DCTN1, FPGS, H1-2, KRTCAP2, ACACA, AKIRIN1, UBE2V1, TAF1D, UBIAD1, LRRC37B, HNF1B, DPY30, SHLD2, USE1, DDA1, ADAM11, YME1L1, UQCC3, IGF1R, MRPL47,
TEN1, MED7, TLN1, SLC25A10, MRPL24, ADSS2, INTS14, BRAF, ALG8, NDUFB8, BBLN, ZW10, CNPY2, SRRM2, NXT1, DLST, HSPA14, WDR48, NPEPPS, GNB1, ATP5PO, MED10, MRPL3, DET1, SERF2,
H3-4, COMT, RDM1, MAPK1, MTHFD1, ZNF468, RSAD1, GRSF1, FERMT2, NCOA4, KCTD10, CRK, POGZ, COIL, BRK1, TRIP13, PDCD5, TUBB4B, UAP1, KRAS, ACSL3, EIF5B, ARHGEF7, RILP, C9orf78,
HNRNPA2B1, PSME3, RRP36, UGP2, USP22, NPC1, OST4, ATRN, STARD7, ELAVL1, NME2, ELOF1, KATNB1, POU2F1, GNA13, PTCD1, SETD2, XYLT2, NASP, MRPL50, TNPO1, MDM2, EIF4H, MICOS10, TFAP4,
NKAPD1, ARF1, RABIF, TRIM61, CTDNEP1, SAMD4B, PTPN1, RAB10, LMNA, BAP1, ZNF273, BCAP31, EHMT2, TACC3, MARCHF9, ANKRD49, TMT1A, SSX5, MCMBP, UXS1, HAP1, ASH2L, PTP4A1, IMMT, NSUN4,
ITGB5, CDC25B, NUDT16L1, ZC3H3, TUSC2, DPPA5, FAM229A, LLPH, SLX4, GUCA2A, ATP23, CENPX, TRMT6, SSC4D, ELOA, DROSHA, NUP35, FBXO11, TWF1, LDLR, NFKBIE, ATXN10, MEAF6, H4C1, RELA,
TMEM127, RFK, MRPL20, TMSB10, SLC38A2, SSBP3, ZBTB7A, SFTA2, BCAR1, SDHA, SUZ12, HMGN1, NLGN3, KRTAP5-1, FAAP20, RANBP1, MAFG, MAF1, MED19, KCNJ9, ATP5PF, DNAJA1, EGFR, NCKAP1, RHPN1,
HUS1, ARPC2, TDP2, PMM2, HSF1, ARL4C, PARD6B, GET4, MBTPS2, RNF224, ATP5MG, ZNF213, PPARGC1B, SLC25A38, CTC1, CTAGE9, NDUFB4, C1QBP, RAF1, DAZAP1, LGALS9, TUBD1, MRPL58, UQCC2, SOX10,
PNPLA7, TADA2A, ZWILCH, CLEC18B, IDH3A, RHOA, NDUFV1, PTBP1, EXOC2, PARD3, AHCYL1, SUGP2, ZNF622, KNTC1, ATXN7L3, ZNHIT1, WAC, MXRA7

Gene list: RBE
